GO term: ubiquitin-dependent protein catabolic process
Species: Arabidopsis thaliana
Database: Gene Ontology annotations
Description: The chemical reactions and pathways resulting in the breakdown of a protein or peptide by hydrolysis of its peptide bonds, initiated by the covalent attachment of a ubiquitin group, or multiple ubiquitin groups, to the protein.
Identifier: GO:0006511
Synonyms: ubiquitin-dependent protein breakdown; ubiquitin-dependent protein catabolism; ubiquitin-dependent protein degradation; ubiquitin-dependent proteolysis
Parent terms: is a modification-dependent protein catabolic process
Child terms with annotated genes: proteasome-mediated ubiquitin-dependent protein catabolic process (268); ubiquitin-dependent protein catabolic process via the multivesicular body sorting pathway (20)
Aspect: biological process
Evidence codes: IBA biological aspect of ancestor; IDA direct assay; IEA electronic annotation; IGI genetic interaction; IMP mutant phenotype; IPI physical interaction; ISS sequence or structural similarity; TAS traceable author statement

Genes annotated directly (175):
- AT3G21410: acts upstream of or within, TAS PMID:11019805; TAS PMID:11077244
- UBQ13: acts upstream of or within, ISS PMID:8382544
- SK4 (SKP1-like 4): acts upstream of or within, TAS PMID:12970487 | involved in, IEA
- UBC16: acts upstream of or within, TAS PMID:11019805 | involved in, IEA
- PAA2: acts upstream of or within, TAS PMID:10363660 | involved in, IEA
- MAX2: acts upstream of or within, TAS PMID:11487692 | involved in, IEA
- AT3G42830 (RING/U-box superfamily protein): acts upstream of or within, TAS PMID:11019805 | involved in, IBA
- AT5G48990: acts upstream of or within, IDA PMID:11516153
- UBC8: acts upstream of or within, TAS PMID:11019805; IDA PMID:16339806; TAS PMID:8220461 | involved in, IBA; IEA
- EBF2: acts upstream of or within, TAS PMID:14675532 | involved in, IEA
- AT5G43190: acts upstream of or within, TAS PMID:11019805; TAS PMID:11077244
- AIRP2: acts upstream of or within, IMP PMID:28626006 | involved in, IBA
- AT1G75990: acts upstream of or within, TAS PMID:10363660 | involved in, IBA
- PAF1: acts upstream of or within, TAS PMID:10363660 | involved in, IEA
- SKP2B: acts upstream of or within, TAS PMID:11019805; TAS PMID:11077244 | involved in, IEA
- AT5G02920: acts upstream of or within, TAS PMID:11019805; TAS PMID:11077244
- PBE1: acts upstream of or within, TAS PMID:10363660
- AT3G07200: acts upstream of or within, IGI with UniProtKB:O13826, UniProtKB:Q9UT72 PMID:24255109 | involved in, IBA
- AT2G26130: involved in, IDA PMID:25330042; IBA
- AT1G80570: acts upstream of or within, TAS PMID:11019805; TAS PMID:11077244
- AT2G04920: acts upstream of or within, TAS PMID:11019805; TAS PMID:11077244
- PBG1: acts upstream of or within, TAS PMID:10363660
- AT3G03730: involved in, IDA PMID:28575660; ISS; IBA
- SK8: acts upstream of or within, TAS PMID:12970487 | involved in, IEA
- AT3G07550: acts upstream of or within, TAS PMID:11019805; TAS PMID:11077244
- AT5G45360: acts upstream of or within, IDA PMID:28189687
- AT2G17020: acts upstream of or within, TAS PMID:11019805; TAS PMID:11077244
- AT4G05470: acts upstream of or within, TAS PMID:11019805; TAS PMID:11077244
- COI1: acts upstream of or within, TAS PMID:11019805
- UBC36: acts upstream of or within, IDA PMID:16339806 | involved in, IEA
- AT1G66650: acts upstream of or within, IGI with UniProtKB:O13826, UniProtKB:Q9UT72 PMID:24255109 | involved in, IBA
- UBC13: acts upstream of or within, TAS PMID:11019805; IDA PMID:16339806 | involved in, IBA; IEA
- AT5G42190: acts upstream of or within, TAS PMID:12970487 | involved in, IEA
- FBL17 (RNI-like superfamily protein): acts upstream of or within, TAS PMID:11019805; TAS PMID:11077244
- AT4G38930: involved in, IMP PMID:35417702; IEA
- AT2G44410: acts upstream of or within, IGI with UniProtKB:O13826, UniProtKB:Q9UT72 PMID:24255109 | involved in, IEA
- AT1G51290: acts upstream of or within, TAS PMID:11019805; TAS PMID:11077244
- UFD1: involved in, IMP PMID:35417702; IEA
- UBC17: acts upstream of or within, TAS PMID:11019805 | involved in, IEA
- RPN10: acts upstream of or within, TAS PMID:10363660
- AT4G05490: acts upstream of or within, TAS PMID:11019805; TAS PMID:11077244
- CUL3B: acts upstream of or within, TAS PMID:11019805 | involved in, IEA
- PAD1: acts upstream of or within, TAS PMID:10363660 | involved in, IEA
- VFB2: acts upstream of or within, TAS PMID:11019805; TAS PMID:11077244
- PBB1: acts upstream of or within, TAS PMID:10363660
- AT5G45620: acts upstream of or within, TAS PMID:10363660 | involved in, IBA
- UBC11 (ubiquitin-conjugating enzyme 11): acts upstream of or within, TAS PMID:11019805; IDA PMID:16339806 | involved in, IBA; IEA
- PBD2 (20S proteasome beta subunit D2): acts upstream of or within, TAS PMID:10363660
- AT1G18910: acts upstream of or within, IDA PMID:31413196 | involved in, IBA; IEA
- PAC1: acts upstream of or within, TAS PMID:10363660 | involved in, IEA
- RPT1A: acts upstream of or within, TAS PMID:10363660
- TIR1: acts upstream of or within, TAS PMID:11019805
- AT2G16810: acts upstream of or within, TAS PMID:11019805; TAS PMID:11077244
- UBP5: acts upstream of or within, TAS PMID:10898935
- AT4G24820: acts upstream of or within, TAS PMID:10363660
- GRH1: acts upstream of or within, TAS PMID:11019805; TAS PMID:11077244
- AT5G01720: acts upstream of or within, TAS PMID:11019805; IMP PMID:30559192
- RPT5A: acts upstream of or within, TAS PMID:10363660
- SKP1: acts upstream of or within, TAS PMID:10778750 | involved in, IEA
- FKF1: acts upstream of or within, TAS PMID:11019805 | involved in, IEA
- EMB2107: acts upstream of or within, TAS PMID:10363660 | involved in, IEA
- RPT4A: acts upstream of or within, TAS PMID:10363660
- UPL2: acts upstream of or within, TAS PMID:11019805 | involved in, IBA
- UBC30: acts upstream of or within, IDA PMID:16339806 | involved in, IBA; IEA
- UBC5: acts upstream of or within, TAS PMID:11019805; IDA PMID:16339806 | involved in, IBA; IEA
- AT1G04810: acts upstream of or within, TAS PMID:10363660 | involved in, IEA
- RHC1A: acts upstream of or within, IDA PMID:29042542
- AT4G15475: acts upstream of or within, TAS PMID:11019805; TAS PMID:11077244 | involved in, IEA
- PUB8: involved in, IDA PMID:36715300; IBA
- SK12 (SKP1-like 12): acts upstream of or within, ISS PMID:14749489 | involved in, IEA
- UBC27: acts upstream of or within, IDA PMID:16339806 | involved in, IEA
- PBA1: acts upstream of or within, TAS PMID:10363660
- SDIR1: acts upstream of or within, IMP PMID:25616872 | involved in, IBA
- ATUBC2-1: acts upstream of or within, TAS PMID:11019805; IDA PMID:16339806 | involved in, IEA
- RPN5B: acts upstream of or within, TAS PMID:10363660 | involved in, IEA
- UBQ11 (ubiquitin 11): acts upstream of or within, ISS PMID:8385509
- FBS4: involved in, IMP PMID:34817930; IBA
- PAA1: acts upstream of or within, TAS PMID:10363660 | involved in, IEA
- UBC2: acts upstream of or within, TAS PMID:11019805; IDA PMID:16339806 | involved in, IEA
- PAF2: acts upstream of or within, TAS PMID:10363660 | involved in, IEA
- AFB4: acts upstream of or within, TAS PMID:11019805; TAS PMID:11077244
- RPN8A: acts upstream of or within, TAS PMID:10363660 | involved in, IEA
- RPT6A: acts upstream of or within, TAS PMID:10363660
- AT5G23540: acts upstream of or within, TAS PMID:10363660
- AT1G74770: involved in, IBA; IEA
- UBC10: acts upstream of or within, TAS PMID:11019805; IDA PMID:16339806 | involved in, IBA; IEA
- PAG1: acts upstream of or within, TAS PMID:10363660 | involved in, IEA
- PBF1: acts upstream of or within, TAS PMID:10363660
- UBC32: acts upstream of or within, IDA PMID:16339806 | involved in, IBA
- AT2G36370: acts upstream of or within, TAS PMID:11019805; TAS PMID:11077244
- UFO: acts upstream of or within, TAS PMID:11019805
- AT5G48655: acts upstream of or within, IGI with UniProtKB:O13826, UniProtKB:Q9UT72 PMID:24255109
- UBC18: acts upstream of or within, TAS PMID:11019805 | involved in, IEA
- RPT2a: acts upstream of or within, TAS PMID:10363660
- AT4G12820 (F-box/kelch-repeat protein, putative (DUF295)): involved in, IDA PMID:28575660; ISS; IBA
- SK7: acts upstream of or within, TAS PMID:12970487 | involved in, IEA
- SGT1A: acts upstream of or within, ISS PMID:11847308
- AT3G58030: acts upstream of or within, IPI with RPP5 PMID:30082764 | involved in, IEA
- SK14: acts upstream of or within, TAS PMID:14749489 | involved in, IEA
- PRT6: acts upstream of or within, IDA PMID:17572409 | involved in, IEA
- UBC19: acts upstream of or within, IDA PMID:16339806
- AT4G12810: involved in, IDA PMID:28575660; IBA
- UBC12: involved in, IBA; IEA
- PBC2: acts upstream of or within, TAS PMID:10363660 | involved in, IEA
- APC2: acts upstream of or within, TAS PMID:11019805 | involved in, IEA
- UBA 2: acts upstream of or within, TAS PMID:11019805 | involved in, IBA
- RPN12a: acts upstream of or within, TAS PMID:10363660
- UBC6: acts upstream of or within, TAS PMID:11019805; IDA PMID:16339806; ISS PMID:7948890 | involved in, IBA; IEA
- RPT3: acts upstream of or within, TAS PMID:10363660
- UBQ9: acts upstream of or within, ISS PMID:7713442
- UBC4: acts upstream of or within, TAS PMID:11019805; IDA PMID:16339806 | involved in, IBA; IEA
- UBC35: acts upstream of or within, IDA PMID:16339806 | involved in, IEA
- AT2G32730: acts upstream of or within, TAS PMID:10363660 | involved in, IEA
- EBF1: acts upstream of or within, TAS PMID:11019805; TAS PMID:11077244; TAS PMID:14675532 | involved in, IEA
- UBC34: acts upstream of or within, IDA PMID:16339806
- SK10: acts upstream of or within, TAS PMID:12970487 | involved in, IEA
- UBC14: acts upstream of or within, TAS PMID:11019805; IDA PMID:16339806 | involved in, IBA; IEA
- CUL3: acts upstream of or within, TAS PMID:11019805 | involved in, IEA
- PAE1 (20S proteasome alpha subunit E1): acts upstream of or within, TAS PMID:10363660 | involved in, IEA
- AT2G47970: involved in, IMP PMID:35417702; IEA
- UBQ12: acts upstream of or within, ISS PMID:7713442
- CDC48: involved in, IMP PMID:35417702
- AT1G51320: acts upstream of or within, TAS PMID:11019805; TAS PMID:11077244
- RPN1A: acts upstream of or within, TAS PMID:10363660
- UBC3: acts upstream of or within, TAS PMID:11019805; IDA PMID:16339806 | involved in, IEA
- AT1G76920: acts upstream of or within, TAS PMID:11019805; TAS PMID:11077244; IDA PMID:34436598
- PAE2: acts upstream of or within, TAS PMID:10363660 | involved in, IEA
- AT4G04690: acts upstream of or within, TAS PMID:11019805; TAS PMID:11077244
- AT2G42030 (RING/U-box superfamily protein): acts upstream of or within, IPI with RPP5 PMID:30082764 | involved in, IEA; IBA
- PRT1: acts upstream of or within, TAS PMID:11019805; TAS PMID:9653113
- UBC1: acts upstream of or within, TAS PMID:11019805; IDA PMID:16339806 | involved in, IEA
- MAC3B: involved in, IDA PMID:38366565; IEA
- ZTL: acts upstream of or within, TAS PMID:11019805 | involved in, IEA
- AT2G03560: acts upstream of or within, TAS PMID:11019805; TAS PMID:11077244 | involved in, IBA
- AT1G51550: acts upstream of or within, TAS PMID:11019805
- AT5G53840: acts upstream of or within, TAS PMID:11019805; TAS PMID:11077244
- UBC7: acts upstream of or within, TAS PMID:11019805; IDA PMID:16339806; ISS PMID:8647807 | involved in, IBA; IEA
- VFB3: acts upstream of or within, TAS PMID:11019805; TAS PMID:11077244 | involved in, IEA
- SLOMO: acts upstream of or within, TAS PMID:11019805; TAS PMID:11077244
- UBC28: acts upstream of or within, IDA PMID:16339806 | involved in, IBA; IEA
- XBAT32: acts upstream of or within, IDA PMID:22339729
- NPL41: involved in, IMP PMID:35417702; IEA
- AT5G15400: acts upstream of or within, IGI with SGD:S000002349 PMID:24449689 | involved in, IEA; IBA
- SK16: acts upstream of or within, TAS PMID:12970487 | involved in, IEA
- UBQ7: acts upstream of or within, ISS PMID:7713442
- ATS9: acts upstream of or within, TAS PMID:10363660 | involved in, IBA
- SGT1B: acts upstream of or within, IMP PMID:12782725
- UBC9 (ubiquitin conjugating enzyme 9): acts upstream of or within, TAS PMID:11019805; IDA PMID:16339806 | involved in, IBA; IEA
- PBD1: acts upstream of or within, TAS PMID:10363660
- UBC22: acts upstream of or within, IDA PMID:16339806 | involved in, IBA
- MAC3A (MOS4-associated complex 3A): involved in, IDA PMID:38366565; IEA
- UBQ4: acts upstream of or within, TAS PMID:7713442
- EMB2719: acts upstream of or within, TAS PMID:10363660 | involved in, IBA
- CSN6A: acts upstream of or within, IMP PMID:11701877
- PBB2: acts upstream of or within, TAS PMID:10363660
- RMA1: acts upstream of or within, IDA PMID:11329381 | involved in, IEA; IBA
- UBQ8: acts upstream of or within, ISS PMID:7713442
- UBC29: acts upstream of or within, IDA PMID:16339806 | involved in, IBA; IEA
- MEE34: acts upstream of or within, TAS PMID:10363660 | involved in, IEA
- AT4G30640: acts upstream of or within, TAS PMID:11019805; TAS PMID:11077244
- EMB2771: acts upstream of or within, TAS PMID:11019805
- UBQ3: acts upstream of or within, ISS PMID:7713442
- LKP2: acts upstream of or within, TAS PMID:11019805 | involved in, IEA
- PBC1: acts upstream of or within, TAS PMID:10363660 | involved in, IEA
- AT4G05460: acts upstream of or within, TAS PMID:11019805; TAS PMID:11077244
- UPL1: acts upstream of or within, TAS PMID:11019805 | involved in, IBA
- AT4G33160: acts upstream of or within, TAS PMID:11019805; TAS PMID:11077244
- FBW2: acts upstream of or within, TAS PMID:11019805; TAS PMID:11077244; IDA PMID:28189687
- PAB1: acts upstream of or within, TAS PMID:10363660 | involved in, IEA
- AT1G67160 (F-box/kelch-repeat protein, putative (DUF295)): involved in, IDA PMID:28575660; ISS; IBA
- UBQ14: acts upstream of or within, ISS PMID:7713442
- PAD2: acts upstream of or within, TAS PMID:10363660; TAS PMID:9611183 | involved in, IEA
- UBA1: acts upstream of or within, TAS PMID:11019805 | involved in, IBA
- UBP2: acts upstream of or within, TAS PMID:12663224
- UBQ6: acts upstream of or within, ISS PMID:2165066

Genes annotated directly: involved in, IEA (39):
AT1G79210, SK11, UPL4, RKP, SK20, AT4G27880, AT4G15165, AT1G59800, CUL1, SK5, AT2G29070, AT3G61790, KAK, AT3G47910, CUL4, AT2G41980, AT4G15420, AT3G46910, AT3G13672, SK3, SINAT2, SK15, SK9, SK21, UCH2,
SK18, AT5G53360, UCH1, CUL2, AT3G47890, AT1G43140, AT4G12100, UCH3, AT1G59790, MEO, SK6, SKP2A, SK19, SK13

Genes annotated directly: involved in, IBA (158):
APD3, AT4G19670, AT1G49850, AT1G23030, AT3G43750, AT2G24080, PUB14, ARI5, AT5G63740, APD1, AT3G56470, AT4G12370, PUB18, APD2, AT3G45630, AT2G05970, AT4G11680, AT5G14160, AT2G17190, AT4G22660, AT3G45480, AT1G66610, AT1G27540, AT4G12710, AT5G40140,
AT1G74870, AT5G37910, ARI9, SAUR21, AT3G45560, UPL6, AT5G67340, RIN3, PUB38, AT3G45580, AT5G37900, AT5G47430, AT5G60170, COP13, BTS, UPL5, AT3G01400, ARI10, ARI11, AT4G22170, AT3G54790, AT5G37560, AT1G49360, AT2G14500, ARI7,
AT1G69090, APC11, AT1G13195, AT1G12760, NHL8, AT3G45510, DSK2, PUB17, AT3G62970, APD4, AT1G68070, AT5G37890, AT2G44735, PUB39, AT1G67530, UBC31, AT4G16490, ARI16, AT3G03440, AT4G10695, AT2G25360, FBS3, AT1G10110, AT4G10820, AT4G10700,
AT4G17565, AT5G25560, RPN13, RIN2, AT5G18330, AT1G57790, AT2G14290, AT4G22060, AT1G63170, AT3G45540, AT3G22337, AT4G00893, AT2G03610, PUB19, PUB45, RIE1, AT3G53690, AT5G07640, AT1G66620, AT3G18720, AT5G18650, AT4G19006, AT5G07225, AT4G22165, PUB13,
PUB15, AT3G47160, AT3G60300, AT2G33200, ARI6, AT5G25290, AT2G04840, ARI2, AT4G17410, AT2G32790, RBX1, AT5G38270, AT5G25300, AT5G37930, AT3G45470, AT2G44420, AT5G66830, ARI12, ARI13, AT4G36550, AT4G10660, PUB12, AT2G21420, AT2G33190, AT2G26135,
AT5G26640, FBS2, AT2G04810, AT5G14510, AT4G14165, AT3G45570, ARI15, PUB9, ARI1, AT1G71020, AT5G22920, AT1G27580, AT1G66630, ARI8, AT4G18310, AT3G43180, PUB4, ARI3, ARI14, AT5G18320, AT5G18340, AT5G62910, ARI4, AT4G22180, AT1G24330,
AT5G53910, FBS1, AT3G03726, AT5G60250, AT5G62560, UPL7, AT3G45555, AT2G25370

Genes annotated directly: involved in, IEA; IBA (6):
- AT5G59140 (BTB/POZ domain-containing protein)
- AT1G74990 (RING/U-box superfamily protein)
- AT1G19310 (RING/U-box superfamily protein)
- RMA2 (RING membrane-anchor 2)
- RMA3 (RING membrane-anchor 3)
- AT2G23780 (RING/U-box superfamily protein)

Further genes annotated to more specific terms (181):
AFB2, AFB3, AFB5, APC10, APC4, APC6, APC8, AT1G06210, AT1G06590, AT1G09060, AT1G11110, AT1G12440, AT1G12855, AT1G14200, AT1G14570, AT1G15130, AT1G18760, AT1G18770, AT1G18780, AT1G19750, AT1G21380, AT1G21960, AT1G23390, AT1G26800, AT1G45000,
AT1G48530, AT1G49990, AT1G53780, AT1G55590, AT1G55660, AT1G59550, AT1G60360, AT1G61150, AT1G68180, AT1G76970, AT1G80630, AT2G03000, AT2G06040, AT2G20650, AT2G22690, AT2G29840, AT2G32350, AT2G36680, AT2G38410, AT3G08790, AT3G13228, AT3G13430, AT3G14970, AT3G15740, AT3G18860,
AT3G19950, AT3G21660, AT3G23950, AT3G24760, AT3G26340, AT3G26730, AT3G26750, AT3G28223, AT3G28280, AT3G28330, AT3G31960, AT3G47020, AT3G47610, AT3G53970, AT3G54130, AT3G55070, AT3G56580, AT3G58530, AT4G02733, AT4G02735, AT4G02740, AT4G02760, AT4G03360, AT4G03370, AT4G04180,
AT4G05230, AT4G05240, AT4G05250, AT4G05260, AT4G05310, AT4G05350, AT4G08455, AT4G09300, AT4G12150, AT4G12190, AT4G12210, AT4G14245, AT4G14250, AT4G15563, AT4G22820, AT4G28370, AT4G30940, AT4G32670, AT4G32760, AT4G37880, AT5G01760, AT5G04010, AT5G04920, AT5G07670, AT5G09630,
AT5G15710, AT5G15820, AT5G16090, AT5G16880, AT5G19970, AT5G20000, AT5G21900, AT5G27945, AT5G40470, AT5G51370, AT5G51380, AT5G53330, AT5G58410, AT5G63520, AT5G63640, AT5G66810, AT5G67140, AT7SL-1, AtCDC48B, AtCDC48C, ATCRT1, ATCSA-1, BAG1, BIG, BRG1,
BRG2, BRG3, CCS52A2, CDC20.1, CDC20.2, CDC20.3, CDC20.4, CDC20.5, CDC27a, CER9, CHIP, COP1, DEG7, emb1441, emb1974, ETO1, EVE1, FBP7, FZR2, FZR3, HBT, Hrd1A, Hrd1B, MBR1, MBR2,
PUX3, PUX4, PUX5, RAD23A, RAD23B, RAD23C, RAD23D, RanBPM, RDUF1, RDUF2, RHC2A, RING, RPN12b, RPN1B, RPT2b, RPT5B, SAP7, SGR9, SKD1, SKIP1, SKIP2, SLY1, UBC20, UBP6, UBP7,
VFB1, VPS22, VPS25, VPS28-1, VPS28-2, VPS37-1
